Organism: Mus musculus
Source: Enrichr library MGI Mammalian Phenotype 2017
Set type: genes associated with a phenotype

Genes (84):
Adam22, Gfap, Lpin1, Cd36, Zfp365, Gpr17, Aspa, Mobp, Abcd1, Slc17a5, Ifngr1, Fgd4, Dst, Sox10, Ugt8a, Bace1, Lingo1, Mmp9, Nrcam, Atrn, Egr2, Ptprc, Npc1, Ptpn6, Grid2,
Ptprz1, Plp1, Actl6b, Mtmr2, Nrdc, Mal, Mpz, Slc25a12, Gabbr1, Cln8, Gjc2, Pou3f1, Ppard, Tlr2, Zfp24, Afg3l2, Cln6, Lmna, Pmp22, Nefm, Prkab1, Gjb1, Nkx6-2, Lama4, Mmp12,
Psap, Qki, Sh3tc2, Tyrobp, Tnfrsf21, Cadm3, Erbin, Cxcr2, Fga, Adgrg6, Atp8a2, Large1, Lgi4, Igf1, Prx, Map1b, Mag, Slc12a6, Lama2, Sptbn4, Il6st, Il1b, Nrg1, Hpn, Htt,
Cacna2d2, Mbp, Arsa, Pdgfra, Gnpat, Edaradd, Gal3st1, Kcnj10, Tg

Gene set: MP:0000920 abnormal myelination
